Set: GOBP_TONGUE_MORPHOGENESIS
Species: Homo sapiens
Database: MSigDB 2026.2.Hs, GO biological process
Description: tongue morphogenesis
Exact source: GO:0043587

Members (8):
CYP26B1, HDAC1, HDAC2, INTU, SIX1, SIX4, TBX1, WDPCP
